TRi-1
Homo sapiens, Probes & Drugs

Targets (13):
- FFP: biochemical pActivity 4.85
- HSP90AA1 (heat shock protein 90 alpha family class A member 1): biochemical pActivity 6.12
- HTT (huntingtin): biochemical pActivity 5.35
- JAK2 (Janus kinase 2): cellular pActivity 5.49
- MAPK1 (mitogen-activated protein kinase 1): biochemical pActivity 4.4
- MAPT (microtubule associated protein tau): biochemical pActivity 5.45
- NPSR1 (neuropeptide S receptor 1): biochemical pActivity 4.9
- PF3D7_1443900: biochemical pActivity 5.9
- RORC (RAR related orphan receptor C): biochemical pActivity 4.58
- RPL19A: biochemical pActivity 4.88
- S1PR1 (sphingosine-1-phosphate receptor 1): biochemical pActivity 5.33
- S1PR4 (sphingosine-1-phosphate receptor 4): cellular pActivity 6.41
- TGR: biochemical pActivity 7.11
